abnormal cell adhesion
Xenopus laevis, Xenbase phenotype annotations

Abnormal cell adhesion.

Identifier: XPO:0133340

Genes whose perturbation gives this phenotype (9):
- sdc4.S (syndecan 4 S homeolog): morpholino injection PMID:38346069
- fzd7.L (frizzled class receptor 7 L homeolog): morpholino injection PMID:23562607
- sdc4.L (syndecan 4 L homeolog): morpholino injection PMID:38346069
- crim1.L (cysteine rich transmembrane BMP regulator 1 (chordin-like) L homeolog): morpholino injection PMID:22427856
- cdh3.L (cadherin 3 L homeolog): morpholino injection PMID:38346069
- fzd7.S (frizzled class receptor 7 S homeolog): morpholino injection PMID:23562607
- cdh3.S (cadherin 3 S homeolog): morpholino injection PMID:38346069
- has1.S (hyaluronan synthase 1 S homeolog): morpholino injection PMID:38346069
- crim1.S (cysteine rich transmembrane BMP regulator 1 (chordin-like) S homeolog): morpholino injection PMID:22427856
